# limbic system development

Organism: Bos taurus
Source: Gene Ontology annotations
Aspect: biological process
Evidence codes: IEA electronic annotation

The progression of the limbic system over time from its initial formation until its mature state. The limbic system is a collection of structures in the brain involved in emotion, motivation and emotional aspects of memory.

Genes annotated directly (1):
- CNTNAP2 (contactin associated protein 2): involved in, IEA

Further genes annotated to more specific terms (20):
GSK3B RELN NKX2-6 RAB3GAP1 FOXB1 FXR1 TMEM108 SCT TUBA1A UQCRQ PLXNA1 NRP2 SEMA3E PROX1 SEMA6B TSKU PLXNA3 NEUROD1 BLOC1S6 KIF14

Identifier: GO:0021761
Parent terms: is a system development; is a animal gross anatomical part developmental process; part of forebrain development
Child terms with annotated genes: hippocampus development (13); mammillary body development (1); hypothalamus development (9)
